# GO0008757 s adenosylmethionine dependent methyltransferase activity

Organism: Homo sapiens
Source: miEAA, miRWalk GO mature

microRNAs (21):
- hsa-let-7b-5p
- hsa-miR-100-5p
- hsa-miR-101-3p
- hsa-miR-10a-5p
- hsa-miR-10b-5p
- hsa-miR-1226-3p
- hsa-miR-128-3p
- hsa-miR-1301-3p
- hsa-miR-15a-5p
- hsa-miR-26b-5p
- hsa-miR-296-3p
- hsa-miR-30b-5p
- hsa-miR-330-3p
- hsa-miR-331-3p
- hsa-miR-342-3p
- hsa-miR-361-5p
- hsa-miR-484
- hsa-miR-615-3p
- hsa-miR-744-5p
- hsa-miR-935
- hsa-miR-98-5p
